Organism: Homo sapiens
Source: Gene Ontology annotations
Aspect: biological process
Evidence codes: NAS non-traceable author statement

Genes annotated directly (1):
- FGF2 (fibroblast growth factor 2): acts upstream of, NAS PMID:24463821

Further genes annotated to more specific terms (79):
MIRLET7F1 MIR199A1 MIR16-1 MIR20A HDAC5 MIR23A PTGS2 MIR22 MIR410 MIR149 THBS1 NUS1 MIR146A MAP2K5 MIR196A1 RHOJ MIR361 ITGB1BP1 MIR206 MIR2355 KDR HDAC9 MIR150 MIR101-1 RHOA
ANXA1 MEOX2 MIR424 MIR495 MIR27B AKT3 MIR26A1 MIR10B MIR31 TBXA2R MIR503 SRPX2 FGFBP1 ABL1 MIR487B GREM1 HDAC7 MIR132 JCAD MIR296 PIK3C2A MIR205 KLF4 MIR494 CIB1
MIR29C TGFBR3 PLK2 VEGFA PDCD10 MIR193A MMRN2 MIR885 MIR320A DLL4 MIR221 MIR15A CARD10 NRP1 MIR483 MIR27A STARD13 GATA2 MIR329-1 MIR497 MIR126 NOTCH1 FOXC2 SPRED1 MIR19B1
HMOX1 MIR200C MIR10A MIRLET7A1

GO term: regulation of cell migration involved in sprouting angiogenesis
Any process that modulates the frequency, rate or extent of cell migration involved in sprouting angiogenesis. Cell migration involved in sprouting angiogenesis is the orderly movement of endothelial cells into the extracellular matrix in order to form new blood vessels contributing to the process of sprouting angiogenesis.
Identifier: GO:0090049
Parent terms: is a regulation of blood vessel endothelial cell migration
Regulates: regulates cell migration involved in sprouting angiogenesis
Child terms with annotated genes: positive regulation of cell migration involved in sprouting angiogenesis (37); negative regulation of cell migration involved in sprouting angiogenesis (44)
